Gene set: capsule
Species: Homo sapiens
Database: Harmonizome dataset GeneRIF Biological Term Annotations
Description: A protective structure surrounding some fungi and bacteria, attached externally to the cell wall and composed primarily of polysaccharides. Capsules are highly organized structures that adhere strongly to cells and cannot be easily removed. Capsules play important roles in pathogenicity, preventing phagocytosis by other cells, adherance, and resistance to dessication. (Gene Ontology, GO_0042603)
Set type: biological term
Association: gene-biological term associations from literature-supported statements describing functions of genes
Measurement: association by literature curation

Genes (32):
ERBB4, CXCL8, MIR181A1, MMP2, TGFB3, CYP4V2, SERPINF1, TGFB2, IL6, APOE, LGALS1, FGF2, TFPI2, CCK, LTF, LOXL1, MCOLN1, COL4A3, COL1A1, COL4A5, BRAF, DMP1, FCN2, TGFB1, TP53,
MFN2, CCN2, CD46, CCL2, HMGB1, VEGFA, RELN
